Nfkb1 (nuclear factor of kappa light polypeptide gene enhancer in B cells 1, p105)
Mus musculus, UniBind robust binding sites

Method: ChIP-seq peaks with a well-placed motif match, within 1000 bases of a transcription start site; from most of the collection's experiments

Genes with a site, most supported first (1528):
Neurl3, Sumo1, Katna1, Phlda1, Rel, Gm12148, Tnip1, Trp53, ENSMUSG00000085586, ENSMUSG00000093004, Cdc27, Myl4, Cpsf2, Ndufb1, Gpbp1, ENSMUSG00000098365, Ankrd33b, Gm49300, Slc39a4, Nfkb2, 4833438C02Rik, St6galnac6, Ssb, B2m, Tlr2,
Gm9924, Thap6, Aff1, Bbc3, Relb, Sirt2, Nfkbib, Hpn, Fbrs, Matcap1, ENSMUSG00000110611, Cyba, Casp4, Kri1, Kif23, Gm31812, Tor3a, Gm37267, Pacc1, Gstt2, Nfkbia, Pcnx1, Cks2, Parp8, Fhit,
Ccdc122, Lacc1, Lrch3, Ifngr2, Ebi3, Ptpn2, Slc29a2, Map4k2, Ccdc107, Rmrp, Zbtb5, 1700055D18Rik, Pigv, Cxcl2, P2rx7, Camkk2, Gm43684, Denr, 1700028J19Rik, 2410002F23Rik, Gm28496, Rrp8, Ilk, Maz, Adam5,
ENSMUSG00000118643, Znrf1, Gm11168, Gm10720, Gm10719, Gm10717, Gm10715, ENSMUSG00000111180, Ubp1, Lrrfip1, Nfic, Ddit3, ENSMUSG00000092384, LOC139637967, Gas7, Nos2, Nr1d1, Limd2, ENSMUSG00000075480, Birc5, Tnfaip2, Cd83, Prkcd, Psme2, Azin1,
Gm49077, Sun2, Gm16576, Gm5475, Cd70, Ddb1, Tkfc, Slc68a1, Meig1, Echdc3, Setx, Tank, Scrn3, Cirsr, Cd44, Dusp2, Prnd, Sec23b, Cd40, Zbtb10, Plk4, 1700113A16Rik, 2010016I18Rik, Acer2, Foxd2,
Foxd2os, Utp11, Acot7, Cxcl10, Gltp, Rbm19, Mtmr14, Rasgef1a, Gm15545, Prmt1, Arpin, Mrpl48, Bcl7c, Mir762, Tnfsf13b, Gm10722, Phldb1, Pih1d2, Nkapd1, Dennd4a, Irak1bp1, Nab1, Ino80d, Ino80dos, Creb1,
Gm29358, Ikbke, Rnpep, 4930523C07Rik, ENSMUSG00000104111, Mpzl1, Uap1, Gm37748, Stx11, Chst3, Efna2, Gadd45b, Fzr1, Cdk17, Stk10, Efcab9, G3bp1, Zkscan17, 4933439C10Rik, Gid4, Atpaf2, Polr2a, Rffl, Ggnbp2, Gm11627,
Golga5, Traf3, Nqo2, ENSMUSG00000095087, Gm32307, Samd4, ENSMUSG00000115410, Ipo5, Chrac1, Foxh1, I730030J21Rik, Ift57, Nfkbiz, Zbtb11, ENSMUSG00000102101, Urb1, Rps2, Snora64, Snora78, ENSMUSG00000090101, ENSMUSG00000117786, Tgif1, ENSMUSG00000117361, Stard4, Tnfaip8,
ENSMUSG00000086600, Cd74, Jak2, Fas, Nacc2, Barhl1, Stxbp1, Slc39a13, Ttc17, 2810002D19Rik, Prr5l, Bmf, ENSMUSG00000001768, Fam110a, Eif6, Gm16098, L3mbtl1, Sdc4, Sys1, Mmp9, Fndc3b, P2ry1, ENSMUSG00000102564, Gm15417, Dennd4b,
Csf1, Snora24, ENSMUSG00000104960, Nfkb1, Bcl10, Ripk2, Parail, Abca1, 0610043K17Rik, C1qc, Zbtb40, Tbc1d1, Srd5a3, Cxcl1, Baz1b, Lrch4, Gpr85, Irf5, Trbv12-1, Tpk1, Il12rb2, Aup1, Htra2, Gm44331, Rad52,
ENSMUSG00000097831, Bcl3, Gramd1a, Cebpg, ENSMUSG00000108333, Zfp719, Fuz, Rras, Prr12, Gm44686, Gm44851, Atg16l2, Tufm, Ino80e, Hirip3, Pgghg, Gm7461, Gm6410, Gm44784, Ier2, Gucy1a2, Birc3, Zfp317, Dock6, Ddx25,
Ddx6, Usp3, Gnb5, Atr, 1700065D16Rik, Cish, 6430571L13Rik, Trex1, Plcd1, Otud5, Zfp275, Slco5a1, 1700066B17Rik, Satb2, Clk1, Nbeal1, Nrp2, Dock10, Kif21b, Gm15850, ENSMUSG00000102822, Tpr, Odr4, Stx6, 2810442N19Rik,
Vamp4, Tada1, Tagln2, Flvcr1, Arfgef3, Gm32926, Tnfaip3, Epb41l2, Rev3l, Traf3ip2os1, Ctnna3, Ccdc6, Sbno2, Pwp1, ENSMUSG00000112082, Gm34983, ENSMUSG00000112711, Pan2, N4bp3, D930048N14Rik, 9530068E07Rik, Irf1, Slc36a3os, Nlrp3, Akap10,
Zswim7, Ttc19, Ntn1, Mnt, Ovca2, Rab34, Ccl5, Cltc, Rsad1, Lasp1, Cntnap1, Ccr10, Rgs9, Amz2, H3f3b, ENSMUSG00000086929, Ubxn2a, Hbp1, Immp2l, Gm8075, ENSMUSG00000112545, ENSMUSG00000113776, Ptgr2, Akr1c12, ENSMUSG00000087872,
H4c1, Serpinb9, Smad5, ENSMUSG00000098328, ENSMUSG00000098614, ENSMUSG00000098732, Zfp429, Pik3r1, Il3ra, Gm26660, Arf4, ENSMUSG00000090861, Gch1, Rcbtb2, Gm20957, Rida, Pop1, Gsdmd, Cyb5r3, Gm49463, Cela1, Rarg, Itga5, Gm49960, Snn,
Klhl24, Slc49a4, Hspbap1, Adprh, ENSMUSG00000097576, Gbe1, Gm49226, Zbtb21, Nfkbie, Polr1c, Yipf3, Gm19197, Yju2, Gm16712, Tnfaip8l1, Rab12, Srd5a2, Slc30a6, Atl2, Fbxo11, Ppp1r21, Rock1, Tmco6, Nr3c1, Kcnn2,
Ticam2, Tcf4, Gm31166, Rela, Sac3d1, Patl1, Rcl1, Slf2, Dusp5, Gm50394, Arl5b, Nsun6, ENSMUSG00000086340, Tor4a, Adamts13, Slc2a6, Tsc1, Ntng2, Niban2, Gm13523, Rabgap1, Zbtb26, Zbtb6, ENSMUSG00000083691, Itga4,
Spata5l1, Gabpb1, ENSMUSG00000098024, Bmp2, Trib3, Hck, Dlgap4, 4930405A21Rik, Tgm2, Prex1, Gm11476, Mir7007, Ccnl1, Gm37305, Fcrl5, Ash1l, Dap3, Slc39a1, Prkab2, Notch2, Cdc14a, Slc44a3, Tifa, Aimp1, Tbck,
Ube2d3, 4930539J05Rik, Ppp3ca, Ptpn3, Ppt1, Ppie, Macf1, Zc3h12a, Trappc3, Ago1, Zmym6, Ythdf2, Zfp593, Clic4, Nadk, Gsap, Utp3, ENSMUSG00000089809, Nudt9, Gm43545, Gbp9, Gm43302, Gbp6, Grk3, Pxn,
Pheta1, ENSMUSG00000104719, Rabgef1, Eif4h, Cyth3, Pan3, St7, Gm42852, Wasl, Akr1b8, Tet3, H1f10, Gm5577, ENSMUSG00000106591, Frmd4b, Bhlhe40, Erc1, Foxj2, Gm26826, Gm44182, Gpr19, 2810454H06Rik, Kmt5c, Gm24537, Fbxo46,
Ppp1r37, Zfp36, Sdhaf1, Nfkbid, ENSMUSG00000086184, Il16, ENSMUSG00000085080, Capn5, Xntrpc, Rnf121, Xndc1, Rhog, Mrpl17, Ampd3, Bmal1, Far1, Atxn2l, Il27, Mki67, Pwwp2b, Irf2, Gm16675, Stox2, Ing2, ENSMUSG00000074357,
Ssbp4, Gm45546, Nr2f6, Il15, Gm45778, Cacna1a, Tent4b, Adcy7, Nod2, Rrad, Gm33023, Ntpcr, Mir101c, S1pr2, Prdm10, 4930517E14Rik, Trim29, Zc3h12c, Sin3a, Gm22145, Tex9, n-R5s88, Tex264, Ccrl2, Tfe3,
Rap2c, Ap1s2, Cspp1, Lactb2, Stau2, Ptp4a1, Arhgef4, Smim39, Kansl3, Mgat4a, Tsga10, Gm26805, Map4k4, Dalir, Stat4, Gls, Stk17b, Ccdc150, Mars2, Bzw1, Mettl21a, Gm28982, Fzd5, Abcb6, Mrpl44,
Cul3, Pid1, Gm28100, Ptma, Pde6d, Cops7b, Ngef, Gm38130, Gin1, Ppip5k2, Gm28404, Tsn, Slc35f5, Gm38301, Ccnt2, 2900009J06Rik, ENSMUSG00000099959, Srgap2, Btg2, Klhl12, Gm37935, Ddx59, 9230116N13Rik, Ptgs2, Ptgs2os,
Gm29291, Gm9530, Pou2f1, Gm26665, Pogk, Fcgr3, Cfap126, Usp21, Dedd, Pea15a, ENSMUSG00000104351, Fh1, Ahctf1, ENSMUSG00000073486, Gm37033, Nvl, Cnih4, Degs1, 4930488B22Rik, Atf3, D730003I15Rik, Slc30a1, Cr1l, Fbxo5, Cnksr3,
Lrp11, Pcmt1, Hivep2, Abracl, Nhsl1, ENSMUSG00000110938, Il22ra2, Nkain2, Dse, ENSMUSG00000046463, ENSMUSG00000097742, Cd164, Micu1, Herc4, ENSMUSG00000045391, Ube2d1, Agpat3, Gm47992, Polr2e, Atp5f1d, Map2k2, Apba3, Dohh, Gna15, Gm47697,
Gm49358, Scyl2, 1500026H17Rik, Gm47669, Gm47671, Atp2b1, Cep290, Tmtc3, Osbpl8, Rab3ip, ENSMUSG00000112627, Cpsf6, Gm4065, ENSMUSG00000104443, ENSMUSG00000112402, Srgap1, Os9, Mars1, Nabp2, Zc3h10, Rab5b, Pym1, Dnajc14, Bloc1s1, Tbc1d10a,
Osm, Mtmr3, Ascc2, Kremen1, Znrf3, Polm, Ccm2, Gm24000, Fignl1, Cep68, Vps54, Tmem17, Fancl, Ppp4r3b, ENSMUSG00000086725, Chac2, Dock2, Hspa4, Septin8, Mir7671, Pdlim4, Csf2, Rapgef6, Atox1, Srebf1,
Tmem11, Grap, Specc1, Snord49b, Snord49a, 2410006H16Rik, Pmp22, Usp43, ENSMUSG00000055134, Eif4a1, Kctd11, Mir6924, Phf12, Tlcd1, Mir7653, Poldip2, Vma12, Ksr1, Adap2os, Gm48490, Vmp1, Ptrh2, Luc7l3, Nfe2l1, Gm11594,
Mllt6, ENSMUSG00000093013, Cdk12, Pgap3, Ormdl3, Gm12359, Casc3, Coasy, ENSMUSG00000092762, Ezh1, Ccdc43, Gosr2, C130046K22Rik, Kansl1, Smarcd2, Cep95, Ddx5, Psmd12, Arsg, Slc16a6, Mif4gd, Smim5, St6galnac2, Jmjd6, Mettl23,
Socs3, Cbx8, Mir1932, Endov, A930037H05Rik, ENSMUSG00000043993, Mrpl12, Slc25a10, Csnk1d, Qtgal, Dtnb, Smc6, Gen1, Ddx1, Ifrd1, Gm7008, Mir1938, Gm7392, ENSMUSG00000070192, Psma6, Mia2, Klhl28, Togaram1, Mis18bp1, Hif1a,
Smoc1, Rbm25, Fos, Ppp4r3a, D130020L05Rik, Lyset, Moap1, Ccnk, Setd3, Inf2, Akt1, Ero1b, Cdk13, Ripor2, BC005537, E2f3, Eci2, Gm48746, Bloc1s5, Gm47400, ENSMUSG00000100071, Hivep1, Syk, Sfxn1, Tut7,
ENSMUSG00000114354, Rsl1, Mir9-2, ENSMUSG00000102969, Msh3, Dhfr, Tnpo1, Smim15, Slc38a9, Pelo, Gm10734, Gm16741, Nr1d2, Chchd1, ENSMUSG00000097577, Plau, Zmiz1, Gm47920, Appl1, Glt8d1, Spcs1, Ktn1, Arhgef40, Psme1, Cbln3,
Khnyn, Mtmr6, Dleu2, ENSMUSG00000102151, Ints6, Neil2, ENSMUSG00000114446, Polr3d, Mir320, Tsc22d1, Vwa8, Sugt1, Mir5130, Kctd12, Fbxl3, ENSMUSG00000102112, Wdr70, Zfp622, Laptm4b, Rnf19a, Pabpc1, Gm49263, Klf10, Zhx2, 9130401M01Rik,
Mtss1, Mafa, Naprt, Zfp623, Plec, Zfp647, Rbfox2, Txn2, Gm49471, Tmem184b, Kcnj4, Serhl, Pacsin2, Gm49539, Wnt10b, 4930578M01Rik, Mcrs1, 1700120C14Rik, Bcdin3d, Tmt1a, Pou6f1, Gm49492, Sp1, ENSMUSG00000052414, Atf7,
Gpr84, Dnaja3, Litaf, ENSMUSG00000076258, Marf1, Mir484, Abcc1, Fyttd1, Rubcn, Itgb5, ENSMUSG00000086324, Maats1os, Popdc2, Spice1, Dcbld2, ENSMUSG00000086827, ENSMUSG00000064467, Hspa13, Gm11146, Btg3, Mir155, Ltn1, A930006K02Rik, Gm49626, Gm49625,
Donson, Gm10785, Runx1, Tagap, Mpc1, Wtap, Lix1, Ppp2r1a, Gm49761, Prss22, Noxo1, Gfer, Antkmt, ENSMUSG00000118107, Dusp1, Ggnbp1, Bak1, ENSMUSG00000117575, Tbc1d22b, Tmem217, Tmem217b, Gm28052, Zfand3, Gm50019, Brd4,
H2-T22, Gm6034, Tnfrsf21, Supt3, Hsp90ab1, Tjap1, Usp49, Frs3, Gm21981, Treml4, Sh3gl1, Ptprs, Clpp, Vav1, Adgre1, Ralbp1, ENSMUSG00000117335, ENSMUSG00000097282, Ypel5, Yipf4, Ppm1b, 1110020A21Rik, 2010106C02Rik, ENSMUSG00000087710, Pigf,
Cript, Calm2, Map3k8, 4833419F23Rik, Gm50096, Zeb1, ENSMUSG00000063087, ENSMUSG00000103138, Ccny, Osbpl1a, Hrh4, Bin1, Reep5, Trim36, ENSMUSG00000103616, Cep120, Gm24514, Lmnb1, Synpo, Hmgxb3, ENSMUSG00000097324, Nedd4l, ENSMUSG00000114210, Malt1, Tubb6,
Mbd2, Smad4, Dym, Pias2, Haus1, Atp9b, Zfp236, Gm10524, Pcx, Rbm4b, Eif1ad, Banf1, Fkbp2, Zbtb3, ENSMUSG00000118330, Slc15a3, ENSMUSG00000118027, Zfp91, Lpxn, Gm44505, ENSMUSG00000118174, Ptar1, Smarca2, Rfx3, Tm9sf3,
Lcor, Pgam1, Mms19, Ubtd1, Pi4k2a, Hif1an, Lzts2, Hps6, Nt5c2, Ccdc186, Atrnl1, Grk5, Frmd4a, Taf3, Rsu1, Gm13270, Vim, Il1rn, Pnpla7, Mrpl41, Entpd2, Gpsm1, Med22, Rpl7a, Gm23969,
Gm25541, Gm13421, Ralgds, Ak8, Spaca9, Abl1, Gm13427, Pomt1, ENSMUSG00000086216, Zbtb34, Pbx3, Hspa5, Traf1, Rc3h2, ENSMUSG00000108210, Zeb2, Zeb2os, ENSMUSG00000098367, ENSMUSG00000099117, Stam2, Arl6ip6, Prpf40a, Gpd2, ENSMUSG00000054181, ENSMUSG00000084794,
Hnrnpa3, Gm24574, Ube2e3, Ptprj, Fnbp4, Dgkz, Alx4, Mir129-2, Mir129b, Hipk3, Qser1, Gpr176, Srp14, Nusap1, Oip5, Zfp106, Serf2, Gm29010, Il1b, Vps16, Pced1a, Ptpra, Spef1, Cdc25b, Snx5,
Mgme1, Gm14120, Rbck1, Bcl2l1, Nol4l, Cdk5rap1, Raly, Rbm39, Epb41l1, Manbal, Bpi, Pltp, Pcif1, Zmynd8, Gm14321, Stx16, Arfgap1, Uckl1os, Il7, Gm16685, Tnfsf10, Skil, Anxa5, 1810062G17Rik, Mir7009,
Gm43821, Larp1b, Elf2, Foxo1, Tiparp, 4931440P22Rik, Lxn, Schip1, Kpna4, Fbxw7, Sema4a, Arhgef2, ENSMUSG00000093390, Thbs3, Mtx1, Ltap1, Ubap2l, Gm53012, Tpm3, Trim33, Rhoc, Mov10, Cttnbp2nl, Kcna3, Gstm5,
4933431E20Rik, S1pr1, Gm9889, Snx7, Mcub, Tet2, Gm42567, Trmt10a, Mttp, Rap1gds1, Pdlim5, Gbp5, Sh3glb1, Zzz3, Gm43486, Rab2a, Plekhf2, Nbn, Osgin2, Map3k7, Casp8ap2, B4galt1, Tln1, Creb3, Clta,
Melk, Slc25a51, Col15a1, Nipsnap3b, Musk, E130102H24Rik, Ak4, Mier1, Usp24, Tut4, Cc2d1b, Gm12743, Eps15, Pdzk1ip1, Gm12951, Ppcs, Zmynd12, Foxj3, Frg2f1, Mecr, Epb41, ENSMUSG00000070717, ENSMUSG00000077323, Gm28872, Eya3,
Xkr8, Wdtc1, Kdf1, Arid1a, Tmem50a, ENSMUSG00000080474, ENSMUSG00000066178, C1qb, Gm13010, Pax7, Arhgef10l, Necap2, Szrd1, Hspb7, Zbtb17, ENSMUSG00000048406, Ddi2, Prdm2, Dhrs3, Rpl22, Kcnab2, Nphp4, Gnb1, Dvl1, Gatad1,
Abcb1b, Gm5106, Hgf, A630072M18Rik, Ptpn12, ENSMUSG00000106269, 5031425E22Rik, Rint1, Fastk, Agap3, ENSMUSG00000104190, Nelfa, 4930557J02Rik, Wdr1, Stim2, Pcdh7, 4932441J04Rik, Bend4, ENSMUSG00000097840, Slain2, ENSMUSG00000052154, Tmem165, Gm34648, Gm24524, Grsf1,
Dck, Cox18, ENSMUSG00000060183, Gm2673, Paqr3, Lin54, Rps15a-ps5, Gm8145, Btbd8, Mtf2, Pigg, Gm43081, Gtpbp6, Ep400, Gm15559, Pus1, Mir7028, Ankrd13a, 4930515G01Rik, Oasl1, Gm13822, Srsf9, Taok3, Drc10, Tpcn1,
Gm42917, Sh2b3, Atp2a2, Kdm2b, Hip1r, Sbno1, ENSMUSG00000099144, Gm37415, Ddx55, Nipsnap2, Rcc1l, B230377A18Rik, Limk1, Rhbdd2, Cux1, ENSMUSG00000106237, Gnb2, Gm4963, Fam20c, Snx8, Eif3b, Rac1, Uspl1, Mm2pr, Tmem168,
Capza2, Cped1, Tnpo3, Copg2, ENSMUSG00000085321, Cyren, Nup205, Ubn2, Ezh2, Zfp212, Zfp746, Herc3, Tnip3, Rab11fip5, Tprkb, Nat8f1, C87436, Gm28720, Gm43936, Aak1, 2610306M01Rik, Rab43, Txnrd3, Foxp1, Crbn,
0610040F04Rik, Rad18, Setd5, Hrh1, Bms1, Zfp248, Gm43933, Clec4a1, Eno2, Mlf2, Ltbr, Ccnd2, 9330179D12Rik, Parp11, Fkbp4, Gm10069, Cd69, Dera, Aebp2, Etnk1, Zfp524, Gm44973, Zfp28, Zfp446, Bicra,
Six5, Gm16174, Gm44659, Zfp428, Arhgef1, Pou2f2, Pafah1b3, Tgfb1, Itpkc, Spint2, Zfp84, Kmt2b, Mir3569, Fxyd1, Gm10640, Gm45126, Gm44779, ENSMUSG00000074141, Ptov1, Pih1d1, Aldh16a1, Sphk2, Rpl18, Grin2d, Nomo1,
Gtf2h1, Hps5, Spty2d1, Gm32031, Cyfip1, Lrrk1, Igf1r, Gm15880, ENSMUSG00000109341, Or14a259, Gm45176, Pcf11, Usp35, Kctd21, Tsku, ENSMUSG00000097974, Rnf169, Fam168a, Gm44545, ENSMUSG00000109171, Anapc15, ENSMUSG00000052749, Ppfibp2, Zbed5-ps, Cdr2,
Prkcb, Tnrc6a, Il4ra, Xpo6, Cln3, Apobr, Mapk3, Aldoa, ENSMUSG00000064429, Zfp768, Zfp688, Hsd3b7, Kat8, Rusf1, Chst15, Gm10584, Ifitm2, Gm45717, Cd151, Gm10575, Tspan4, Dusp8, ENSMUSG00000109958, ENSMUSG00000109291, Kat6a,
Gm44620, ENSMUSG00000087981, Plpbp, ENSMUSG00000091154, ENSMUSG00000110015, B430010I23Rik, Cyp4v3, Spcs3, Sap30, 2500002B13Rik, Galnt7, ENSMUSG00000110289, Zfp781a, Zfp868, Pik3r2, ENSMUSG00000100691, Myo9b, Haus8, Pgls, Mmaa, ENSMUSG00000097174, Gm45435, Usp38, Elmod2, Tecr,
Il27ra, Zswim4, Gm27168, Cyld, Gm45640, Amfr, Mt1, Psme3ip1, Rspry1, Dok4, Kifc3, Terf2, Mir7075, Nfat5, Zfhx3, Exosc6, Plcg2, Dnaaf1, Hsdl1, Banp, Gm27011, Abcb10, Gm26397, Tomm20, Itgb1,
Gm17535, Endod1, Mrpl4, Icam1, Raver1, ENSMUSG00000086016, ENSMUSG00000111497, Keap1, Zfp809, ENSMUSG00000110774, Rpusd4, Sir2l1, Rdx, Dmxl2, Ptpn9, Prmt2ip, Nptn, Pkm, Smad3, Smad6, Gm47350, Csnk1g1, Trip4, Mindy2, Tcf12,
Cdc50a, 4930429F24Rik, Ttk, Tpbg, Syncrip, Gm17944, Zic4, Nmnat3, Cep63, Anapc13, Tlr9, Parp3, Rrp9, ENSMUSG00000088317, Rad54l2, Hyal2, Ifrd2, Gm16343, ENSMUSG00000102324, Rbm6, Uba7, Klhdc8b, Ccdc71, Mir425, ENSMUSG00000092915,
ENSMUSG00000103103, Mir191, Slc26a6, Pdcd6ip, Cmtm6, Csrnp1, Gm47043, Gm49427, Rpsa, Exosc7, Zdhhc3, Sacm1l, Gm2774, Gripap1, Il13ra1, Bcorl1, Irak1, Mir718, Mir5132, Pls3, Gk, Gdpd2, Il2rg, ENSMUSG00000092463, Jpx,
ENSMUSG00000099189, Nox1, Eif2s3y
